CLRC complex
Schizosaccharomyces pombe, Gene Ontology annotations

An cullin-dependent E3 ubiquitin ligase/histone H3-K9 methyltransferase complex essential for heterochromatin assembly by RNAi.

Identifier: GO:0043494
Synonyms: Clr4-Rik1-Cul4 complex; CLRC ubiquitin ligase complex; Rik1 E3 ubiquitin ligase complex; Rik1-E3 ubiquitin ligase complex
Parent terms: is a nuclear ubiquitin ligase complex; is a histone methyltransferase complex; is a Cul4-RING E3 ubiquitin ligase complex
Aspect: cellular component
Evidence codes: IDA direct assay; NAS non-traceable author statement

Genes annotated directly (6):
- clr4 (histone lysine H3-K9 methyltransferase (Suv39) Clr4): part of, NAS PMID:16024659; IDA PMID:16127433
- cul4 (CLRC complex subunit, cullin 4): part of, IDA PMID:16024659; NAS PMID:16024659
- raf2 (CLRC ubiquitin ligase complex subunit Raf2): part of, IDA PMID:16024659; NAS PMID:16024659
- rik1 (CLRC ubiquitin ligase complex WD repeat protein Rik1): part of, IDA PMID:16024659; NAS PMID:16024659
- rbx1 (SCF ubiquitin ligase complex subunit Rbx1): part of, NAS PMID:16024659; IDA PMID:24449894
- raf1 (CLRC ubiquitin ligase complex WD repeat subunit Raf1/Dos1): part of, IDA PMID:16024659; NAS PMID:16024659
